H3C1 (Homo sapiens): relations recorded in curated interaction databases (part 2 of 2)

H3C1 interacts with NCBP1 (BioGRID) [PMID 36089195]; NCBP3 (BioGRID) [PMID 34079125, 36089195]; NCOR1 (BioGRID) [PMID 12840002]; NELFB (IntAct/BioGRID) [PMID 29568061, 36089195]; NEPNP (BioGRID) [PMID 26527279]; NFATC2IP (BioGRID) [PMID 36089195]; NFE2L2 (BioGRID) [PMID 31687081]; NFIA (IntAct/BioGRID) [PMID 29568061]; NFIC (IntAct/BioGRID) [PMID 29568061]; NFRKB (BioGRID) [PMID 36089195]; NHP2 (BioGRID) [PMID 36089195]; NIP7 (IntAct/BioGRID) [PMID 29568061]; NIPBL (BioGRID) [PMID 34079125, 36089195]; NKAPD1 (BioGRID) [PMID 36089195]; NKX2-1 (BioGRID) [PMID 36089195]; NMNAT1 (BioGRID) [PMID 36089195]; NOC2L (IntAct) [PMID 16322561]; NOC3L (IntAct/BioGRID) [PMID 29568061]; NOL4 (BioGRID) [PMID 36089195]; NOL6 (IntAct/BioGRID) [PMID 29568061]; NOL7 (BioGRID) [PMID 36089195]; NOP14 (BioGRID) [PMID 36089195]; NOP2 (IntAct/BioGRID) [PMID 29568061, 36089195]; NOP58 (BioGRID) [PMID 36089195]; NPAT (BioGRID) [PMID 36089195].
H3C1 interacts with NPM1 (IntAct/DIP/BioGRID) [PMID 16107701, 18259216, 20080577, 25349213, 26527279, 29568061 and 1 more]; NR1H4 (BioGRID) [PMID 15471871]; NR2C1 (BioGRID) [PMID 36089195]; NR2C2 (BioGRID) [PMID 30463901, 36089195]; NR3C1 (BioGRID) [PMID 27803151]; NSD1 (BioGRID) [PMID 25494638, 26912663, 34079125, 36089195]; NSD2 (IntAct/BioGRID) [PMID 19481544, 25281560, 25494638, 26912663, 34079125, 34271259 and 1 more]; NSD3 (BioGRID) [PMID 25494638, 26912663, 33361816, 34079125, 34271259, 36089195]; NSL1 (BioGRID) [PMID 36089195]; NSMCE1 (BioGRID) [PMID 36089195]; NSRP1 (IntAct/BioGRID) [PMID 26527279, 29568061]; NUDCD2 (IntAct/BioGRID) [PMID 29568061]; NUMA1 (IntAct/BioGRID) [PMID 29568061, 34079125, 36089195]; NUPR1 (BioGRID) [PMID 32780723]; NUSAP1 (IntAct/BioGRID) [PMID 25281560, 29568061, 34079125, 36089195]; NXF1 (BioGRID) [PMID 29395067]; ORC2 (IntAct/BioGRID) [PMID 29568061, 36089195]; ORC4 (BioGRID) [PMID 36089195]; ORC5 (BioGRID) [PMID 36089195]; OTUD4 (BioGRID) [PMID 26527279]; PABPC1 (BioGRID) [PMID 26527279]; PAF1 (BioGRID) [PMID 22451921]; PAK1 (BioGRID) [PMID 12151336]; PALB2 (BioGRID) [PMID 22193777, 32041954]; PARN (BioGRID) [PMID 29395067].
H3C1 interacts with PARP1 (IntAct/DIP/BioGRID) [PMID 20080577, 20504901, 24463511, 28190768, 29568061, 32937373 and 3 more]; PARP10 (BioGRID) [PMID 15674325]; PARP2 (IntAct/BioGRID) [PMID 25281560, 28190768, 28514442, 33961781]; PAX5 (BioGRID) [PMID 31941781]; PAXIP1 (BioGRID) [PMID 17925232]; PBRM1 (IntAct/BioGRID) [PMID 20368734, 25281560, 26527279, 29568061, 34079125, 36089195]; PCGF1 (IntAct/BioGRID) [PMID 25281560, 36089195]; PCGF6 (IntAct/BioGRID) [PMID 29568061, 36089195]; PCM1 (BioGRID) [PMID 26496610]; PCNA (BioGRID) [PMID 26527279, 33029857]; PCNP (BioGRID) [PMID 26527279]; PCYT1A (BioGRID) [PMID 36089195]; PDHA1 (IntAct/BioGRID) [PMID 29128334]; PDS5A (IntAct/BioGRID) [PMID 29568061, 36089195]; PDS5B (IntAct/BioGRID) [PMID 29568061, 36089195]; PELP1 (BioGRID) [PMID 15456770, 20442285, 20448663]; PES1 (IntAct/BioGRID) [PMID 29568061, 36089195]; PEX1 (IntAct) [PMID 32814053]; PFKFB2 (BioGRID) [PMID 26527279]; PFKFB3 (BioGRID) [PMID 26527279]; PHC1 (BioGRID) [PMID 36089195]; PHC3 (BioGRID) [PMID 36089195]; PHF1 (BioGRID) [PMID 21167174, 29846670]; PHF10 (BioGRID) [PMID 26527279]; PHF12 (BioGRID) [PMID 36089195].
H3C1 interacts with PHF14 (BioGRID) [PMID 36089195]; PHF19 (BioGRID) [PMID 23104054]; PHF2 (BioGRID) [PMID 36089195]; PHF20 (IntAct/BioGRID) [PMID 16415788, 22449972, 33097091]; PHF20L1 (IntAct) [PMID 16415788]; PHF3 (IntAct/BioGRID) [PMID 29568061, 36089195]; PHF5A (BioGRID) [PMID 26527279]; PHF8 (IntAct/BioGRID) [PMID 20208542, 20346720, 20421419, 20531378, 20548336, 20622853 and 2 more]; PHIP (IntAct/BioGRID) [PMID 25281560, 31911655, 34079125, 36089195]; PHKG2 (IntAct) [PMID 26496610]; PIAS1 (BioGRID) [PMID 34537242, 36089195]; PIAS2 (BioGRID) [PMID 36089195]; PIAS4 (BioGRID) [PMID 36089195]; PIGK (BioGRID) [PMID 36089195]; PIKFYVE (BioGRID) [PMID 26157143]; PIN4 (BioGRID) [PMID 36089195]; PINX1 (IntAct/BioGRID) [PMID 25281560, 29568061, 36089195]; PITX1 (BioGRID) [PMID 36089195]; PKM (IntAct) [PMID 24606918]; PMF1 (BioGRID) [PMID 36089195]; PMS1 (BioGRID) [PMID 36089195]; POGZ (IntAct/BioGRID) [PMID 29568061, 36089195]; POLA1 (IntAct/BioGRID) [PMID 29568061, 30104407]; POLD2 (IntAct/BioGRID) [PMID 29568061]; POLD3 (IntAct/BioGRID) [PMID 29568061].
H3C1 interacts with POLDIP2 (IntAct/BioGRID) [PMID 29568061]; POLR1E (BioGRID) [PMID 36089195]; POLR1G (IntAct/BioGRID) [PMID 29568061]; POP1 (IntAct/BioGRID) [PMID 29568061]; POU2F1 (BioGRID) [PMID 36089195]; PPIE (IntAct) [PMID 20541251]; PPIL1 (IntAct/BioGRID) [PMID 29568061]; PPIL2 (IntAct/BioGRID) [PMID 29568061]; PPM1B (BioGRID) [PMID 26527279]; PPM1D (BioGRID) [PMID 23828041]; PPM1G (IntAct/BioGRID) [PMID 29568061]; PPP1CA (BioGRID) [PMID 23828041]; PPP1CB (BioGRID) [PMID 23828041]; PQBP1 (IntAct/BioGRID) [PMID 29568061]; PRC1 (IntAct/BioGRID) [PMID 25281560]; PRDM15 (BioGRID) [PMID 36089195]; PRDM16 (BioGRID) [PMID 30462309]; PRDM2 (BioGRID) [PMID 15964548, 36089195]; PRDM6 (BioGRID) [PMID 16537907]; PRELID3A (BioGRID) [PMID 26527279]; PRIM1 (IntAct/BioGRID) [PMID 29568061]; PRKACB (BioGRID) [PMID 34244791]; PRKCA (BioGRID) [PMID 20228790]; PRKCB (IntAct/DIP/BioGRID) [PMID 20228790]; PRKDC (IntAct/DIP/BioGRID) [PMID 20080577, 20504901, 22404984, 24463511, 26527279, 29568061].
H3C1 interacts with PRKN (IntAct) [PMID 32814053]; PRMT1 (BioGRID) [PMID 22451921]; PRMT5 (BioGRID) [PMID 14559996, 15485929, 15670829, 22231400, 26527279, 35046516]; PRMT7 (BioGRID) [PMID 22231400]; PRPF3 (IntAct/BioGRID) [PMID 26527279, 29568061]; PRPF31 (BioGRID) [PMID 26527279, 36089195]; PRPF4 (BioGRID) [PMID 26527279]; PRRC2A (BioGRID) [PMID 26527279]; PSEN1 (IntAct) [PMID 32814053]; PSEN2 (IntAct) [PMID 32814053]; PSIP1 (IntAct/BioGRID) [PMID 9865721, 26912663, 29568061, 34079125]; PSMB3 (IntAct/BioGRID) [PMID 29568061]; PSMD4 (BioGRID) [PMID 26527279]; PTBP2 (BioGRID) [PMID 36089195]; PTCD3 (IntAct/BioGRID) [PMID 29568061]; PTPN6 (BioGRID) [PMID 35938192]; PUM3 (BioGRID) [PMID 36089195]; PUS7 (IntAct/BioGRID) [PMID 29568061]; PWP1 (IntAct/BioGRID) [PMID 29568061]; PWWP2A (BioGRID) [PMID 36089195]; PWWP3B (BioGRID) [PMID 26912663]; PXN (BioGRID) [PMID 34079125]; QSER1 (BioGRID) [PMID 36089195]; RAB11A (BioGRID) [PMID 37232246]; RAB14 (BioGRID) [PMID 36089195].
H3C1 interacts with RAB3B (BioGRID) [PMID 34079125]; RAC1 (BioGRID) [PMID 19961560, 36089195]; RACGAP1 (IntAct/BioGRID) [PMID 29568061, 34079125, 36089195]; RACK1 (BioGRID) [PMID 20410295]; RAD18 (IntAct/BioGRID) [PMID 24981860, 29568061, 36089195]; RAD21 (IntAct/BioGRID) [PMID 26527279, 29568061]; RAD23A (BioGRID) [PMID 36089195]; RAD23B (IntAct/BioGRID) [PMID 25281560, 36089195]; RAD50 (IntAct/BioGRID) [PMID 26527279, 29568061]; RAD51B (IntAct/HPRD) [PMID 14595808]; RAD54B (BioGRID) [PMID 36089195]; RADX (BioGRID) [PMID 36089195]; RAG1 (BioGRID) [PMID 21256161]; RAI1 (BioGRID) [PMID 36089195]; RALBP1 (IntAct/BioGRID) [PMID 31980649]; RALY (BioGRID) [PMID 24981860, 26527279]; RAN (IntAct/BioGRID) [PMID 21179020, 26527279]; RARA (BioGRID) [PMID 16107701, 18259216, 20080577, 25349213, 26527279, 29568061 and 1 more]; RB1 (BioGRID) [PMID 36089195]; RBBP4 (IntAct/DIP/BioGRID) [PMID 11850410, 14718166, 16622419, 16728976, 19410544, 19410545 and 9 more]; RBBP5 (IntAct/BioGRID) [PMID 29568061, 36089195]; RBBP7 (IntAct/DIP/BioGRID) [PMID 16622419, 19410544, 20080577, 25330109, 26527279, 29263092 and 2 more]; RBM10 (BioGRID) [PMID 26527279]; RBM17 (BioGRID) [PMID 26527279]; RBM25 (BioGRID) [PMID 26527279].
H3C1 interacts with RBM28 (IntAct/BioGRID) [PMID 29568061]; RBM34 (IntAct/BioGRID) [PMID 29568061, 34079125, 36089195]; RBMX2 (BioGRID) [PMID 36089195]; RBPJ (BioGRID) [PMID 36089195, 36129980]; RC3H1 (BioGRID) [PMID 30209976]; RCC1 (BioGRID) [PMID 20347844]; RCC2 (IntAct/BioGRID) [PMID 29568061]; RCHY1 (BioGRID) [PMID 34091597]; RCL1 (BioGRID) [PMID 26527279, 36089195]; RCOR1 (IntAct/BioGRID) [PMID 16079794, 17529991]; RECQL (IntAct/BioGRID) [PMID 25281560, 36089195]; RECQL5 (IntAct/BioGRID) [PMID 25281560, 36089195]; REEP5 (BioGRID) [PMID 34079125]; RET (IntAct/BioGRID) [PMID 26496610]; REXO4 (BioGRID) [PMID 34079125, 36089195]; RFC1 (IntAct/BioGRID) [PMID 25281560, 29568061, 34079125, 36089195]; RFC2 (IntAct/BioGRID) [PMID 29568061, 36089195]; RFC3 (IntAct/BioGRID) [PMID 29568061, 36089195]; RFC4 (IntAct/BioGRID) [PMID 29568061, 36089195]; RFC5 (IntAct/BioGRID) [PMID 29568061, 36089195]; RFX5 (IntAct/BioGRID) [PMID 25281560, 29568061, 36089195]; RFXANK (BioGRID) [PMID 36089195]; RFXAP (IntAct/BioGRID) [PMID 29568061]; RIF1 (IntAct/BioGRID) [PMID 29568061, 34079125, 36089195]; RING1 (BioGRID) [PMID 36089195].
H3C1 interacts with RIOK1 (BioGRID) [PMID 21081503]; RIOX2 (BioGRID) [PMID 31165872, 36089195]; RLF (IntAct/BioGRID) [PMID 25281560, 34079125, 36089195]; RNASEH2A (IntAct/BioGRID) [PMID 29568061]; RNASEH2B (IntAct/BioGRID) [PMID 29568061]; RNASEH2C (BioGRID) [PMID 36089195]; RNF11 (IntAct) [PMID 32814053]; RNF138 (BioGRID) [PMID 32451438]; RNF168 (BioGRID) [PMID 36089195]; RNF169 (IntAct/BioGRID) [PMID 25281560, 36089195]; RNF2 (IntAct/BioGRID) [PMID 29568061, 36089195]; RNF220 (BioGRID) [PMID 36089195]; RNF4 (BioGRID) [PMID 29180619]; RPA1 (BioGRID) [PMID 28107649, 34079125, 36089195]; RPA2 (BioGRID) [PMID 28107649, 34079125]; RPL10 (IntAct) [PMID 26496610]; RPL10A (IntAct/BioGRID) [PMID 29568061]; RPL13 (IntAct/BioGRID) [PMID 29568061]; RPL13A (IntAct/BioGRID) [PMID 29568061]; RPL14 (BioGRID) [PMID 26527279]; RPL17 (BioGRID) [PMID 26527279]; RPL19 (IntAct/BioGRID) [PMID 26527279, 29568061]; RPL24 (BioGRID) [PMID 26527279]; RPL26 (BioGRID) [PMID 26527279]; RPL27 (BioGRID) [PMID 26527279].
H3C1 interacts with RPL27A (BioGRID) [PMID 26527279]; RPL29 (IntAct/BioGRID) [PMID 26527279, 29568061]; RPL3 (IntAct/BioGRID) [PMID 29568061]; RPL31 (IntAct/BioGRID) [PMID 26527279, 29568061]; RPL32 (IntAct/BioGRID) [PMID 26527279, 29568061]; RPL35 (BioGRID) [PMID 26527279]; RPL36 (BioGRID) [PMID 26527279]; RPL36A (IntAct/BioGRID) [PMID 29568061]; RPL37A (BioGRID) [PMID 26527279]; RPL39 (IntAct/BioGRID) [PMID 26527279, 29568061]; RPL5 (IntAct/BioGRID) [PMID 29568061]; RPL6 (BioGRID) [PMID 30598506]; RPL7A (BioGRID) [PMID 26527279]; RPL8 (IntAct/BioGRID) [PMID 29568061]; RPN1 (BioGRID) [PMID 34079125]; RPN2 (BioGRID) [PMID 34079125]; RPP30 (IntAct) [PMID 29568061]; RPS10 (BioGRID) [PMID 26527279]; RPS12 (BioGRID) [PMID 26527279]; RPS14 (BioGRID) [PMID 26527279]; RPS17 (BioGRID) [PMID 26527279]; RPS18 (BioGRID) [PMID 26527279]; RPS20 (BioGRID) [PMID 26527279]; RPS21 (BioGRID) [PMID 26527279]; RPS26 (BioGRID) [PMID 26527279].
H3C1 interacts with RPS27A (BioGRID) [PMID 26527279, 33961781]; RPS28 (BioGRID) [PMID 26527279]; RPS6KA3 (IntAct/BioGRID) [PMID 10436156, 31980649]; RPS6KA5 (BioGRID) [PMID 15010469]; RPS7 (BioGRID) [PMID 26527279]; RPS9 (IntAct/BioGRID) [PMID 29568061]; RRBP1 (IntAct/BioGRID) [PMID 29568061]; RREB1 (BioGRID) [PMID 36089195]; RRP12 (IntAct/BioGRID) [PMID 29568061]; RRP15 (BioGRID) [PMID 36089195]; RRP1B (IntAct/BioGRID) [PMID 29568061, 36089195]; RSBN1 (IntAct/BioGRID) [PMID 29568061]; RSBN1L (IntAct/BioGRID) [PMID 29568061]; RSF1 (IntAct/BioGRID) [PMID 25281560, 28855339, 33961781, 34079125, 34786730, 36089195]; RSL1D1 (IntAct/BioGRID) [PMID 29568061]; RTF2 (IntAct/BioGRID) [PMID 29568061]; RUVBL1 (IntAct) [PMID 24463511, 29643506]; RUVBL2 (IntAct) [PMID 24463511, 29643506]; S100A6 (IntAct/BioGRID) [PMID 29568061]; SAMD1 (BioGRID) [PMID 36089195]; SARNP (IntAct/BioGRID) [PMID 29568061, 34079125]; SART1 (BioGRID) [PMID 26527279]; SATB1 (BioGRID) [PMID 36089195]; SBNO1 (BioGRID) [PMID 36089195]; SCAF11 (BioGRID) [PMID 36089195].
H3C1 interacts with SCMH1 (BioGRID) [PMID 36089195]; SCML2 (BioGRID) [PMID 36089195]; SDAD1 (IntAct/BioGRID) [PMID 29568061]; SENP6 (IntAct/BioGRID) [PMID 29568061]; SENP7 (BioGRID) [PMID 36089195]; SERBP1 (BioGRID) [PMID 26527279]; SET (IntAct/BioGRID) [PMID 15100215, 19358706, 29568061]; SETD1A (BioGRID) [PMID 19410543, 23453808, 23870121]; SETD1B (BioGRID) [PMID 17355966, 23870121]; SETD2 (BioGRID) [PMID 16118227, 27528607]; SETD7 (IntAct/BioGRID) [PMID 11779497, 12540855, 15525938, 16415881, 22403242]; SETDB1 (BioGRID/HPRD) [PMID 11252719, 11791185, 21243721, 32451438]; SETX (BioGRID) [PMID 36089195]; SF3A1 (BioGRID) [PMID 26527279]; SF3A2 (BioGRID) [PMID 26527279]; SF3A3 (BioGRID) [PMID 26527279]; SF3B1 (BioGRID) [PMID 26527279, 29764937]; SF3B2 (BioGRID) [PMID 26527279, 29764937]; SF3B3 (BioGRID) [PMID 26527279]; SF3B5 (BioGRID) [PMID 26527279]; SFMBT1 (BioGRID) [PMID 17599839]; SGF29 (IntAct) [PMID 21685874]; SGO1 (BioGRID) [PMID 36089195]; SGO2 (BioGRID) [PMID 36089195]; SH3GLB1 (IntAct) [PMID 32814053].
H3C1 interacts with SHCBP1 (IntAct/BioGRID) [PMID 29568061]; SHLD3 (IntAct) [PMID 29656893]; SHPRH (IntAct/BioGRID) [PMID 25281560, 28400511, 31434570, 34079125, 36089195]; SIN3A (IntAct/BioGRID) [PMID 29568061, 36089195]; SIN3B (BioGRID) [PMID 36089195]; SIRT1 (BioGRID) [PMID 19270680]; SIRT2 (BioGRID) [PMID 19270680, 19801601]; SIRT3 (BioGRID) [PMID 29136592]; SIRT6 (BioGRID) [PMID 34750509]; SIRT7 (BioGRID) [PMID 16618798]; SKIC8 (BioGRID) [PMID 22451921]; SLAIN2 (BioGRID) [PMID 26527279]; SLC16A11 (IntAct) [PMID 28666119]; SLC7A5 (BioGRID) [PMID 26944194]; SLFN11 (BioGRID) [PMID 33536335, 33863777]; SLX9 (BioGRID) [PMID 36089195]; SMARCA1 (IntAct/BioGRID) [PMID 16728976, 29568061, 34079125, 36089195]; SMARCA2 (BioGRID) [PMID 20011120]; SMARCA4 (BioGRID) [PMID 15616580, 20011120, 26527279, 34079125, 36089195]; SMARCA5 (IntAct/BioGRID) [PMID 11691835, 15616580, 23319141, 29568061, 34079125, 36089195]; SMARCAD1 (BioGRID) [PMID 36089195]; SMARCB1 (IntAct/BioGRID) [PMID 31759698, 36089195]; SMARCC1 (BioGRID) [PMID 26527279, 36089195]; SMARCC2 (IntAct/BioGRID) [PMID 26527279, 29568061, 34079125, 36089195]; SMARCD1 (BioGRID) [PMID 26527279].
H3C1 interacts with SMARCE1 (BioGRID) [PMID 26527279, 36089195]; SMC1A (IntAct/BioGRID) [PMID 26527279, 29568061, 36089195]; SMC3 (IntAct/BioGRID) [PMID 26527279, 29568061, 36089195]; SMC6 (IntAct/BioGRID) [PMID 25281560, 36089195]; SMCHD1 (IntAct/BioGRID) [PMID 25281560, 29568061, 34079125, 36089195]; SMU1 (IntAct/BioGRID) [PMID 29568061]; SNAI1 (IntAct/BioGRID) [PMID 20389281]; SNCA (IntAct/BioGRID) [PMID 32814053, 36634849]; SNRNP70 (BioGRID) [PMID 26527279, 29764937]; SNRPA (IntAct/BioGRID) [PMID 29568061]; SNRPA1 (BioGRID) [PMID 26527279]; SNRPC (BioGRID) [PMID 26527279]; SNRPD2 (BioGRID) [PMID 26527279]; SNRPD3 (BioGRID) [PMID 26527279]; SNRPG (IntAct/BioGRID) [PMID 29568061]; SNW1 (IntAct/BioGRID) [PMID 29568061]; SOX9 (BioGRID) [PMID 36089195]; SPAG7 (IntAct/BioGRID) [PMID 29568061]; SPATS2L (IntAct/BioGRID) [PMID 29568061]; SPDL1 (IntAct/BioGRID) [PMID 29568061]; SPEN (BioGRID) [PMID 34079125, 36089195]; SPHK2 (BioGRID) [PMID 19729656]; SPIN1 (BioGRID) [PMID 26527279]; SPINDOC (BioGRID) [PMID 26527279]; SPTAN1 (BioGRID) [PMID 26527279].
H3C1 interacts with SPTBN1 (BioGRID) [PMID 26527279]; SPTY2D1 (BioGRID) [PMID 33961781]; SQSTM1 (BioGRID) [PMID 34079125]; SRBD1 (IntAct/BioGRID) [PMID 25281560, 36089195]; SRCAP (IntAct/BioGRID) [PMID 24463511, 34079125, 36089195]; SRFBP1 (IntAct/BioGRID) [PMID 29568061]; SRP72 (IntAct/BioGRID) [PMID 29568061]; SRPK1 (BioGRID) [PMID 34079125]; SRRM1 (BioGRID) [PMID 36089195]; SRRM2 (BioGRID) [PMID 26527279]; SRSF7 (BioGRID) [PMID 26527279]; SSB (IntAct/BioGRID) [PMID 29568061]; SSBP1 (BioGRID) [PMID 26527279, 36089195]; SSR1 (BioGRID) [PMID 34079125]; SSRP1 (IntAct/BioGRID) [PMID 15616580, 24463511, 26527279, 28514442, 29568061, 33961781 and 1 more]; STAG1 (IntAct/BioGRID) [PMID 29568061, 36089195]; STAG2 (IntAct/BioGRID) [PMID 29568061, 36089195]; STAU1 (IntAct/BioGRID) [PMID 29568061]; STEEP1 (IntAct/BioGRID) [PMID 29568061, 36089195]; STK36 (BioGRID) [PMID 26527279]; STK38 (BioGRID) [PMID 26527279]; STK38L (BioGRID) [PMID 26527279]; SUMO3 (BioGRID) [PMID 36089195]; SUPT16H (IntAct/BioGRID) [PMID 24463511, 26527279, 28514442, 29568061, 33961781, 35320725 and 1 more]; SUPT20H (IntAct/BioGRID) [PMID 29568061].
H3C1 interacts with SUPT5H (BioGRID) [PMID 33961781]; SUPT6H (BioGRID) [PMID 26527279, 33961781]; SURF4 (BioGRID) [PMID 36089195]; SUV39H1 (IntAct/BioGRID/HPRD) [PMID 10949293, 11242053, 16409643, 16449642, 16858404, 33691908 and 1 more]; SUZ12 (IntAct/BioGRID) [PMID 24457600, 24981860, 34079125, 36089195]; SYNE3 (BioGRID) [PMID 34079125]; TADA2B (IntAct/BioGRID) [PMID 29568061]; TAF1 (IntAct/BioGRID) [PMID 14731392, 20393127, 29568061, 34056863, 36089195]; TAF15 (BioGRID) [PMID 8598932]; TAF1A (BioGRID) [PMID 15136563]; TAF1B (BioGRID) [PMID 15136563]; TAF2 (IntAct/BioGRID) [PMID 29568061]; TAF4 (IntAct/BioGRID) [PMID 26527279, 29568061]; TAF5 (IntAct/BioGRID) [PMID 29568061]; TAF6 (IntAct/BioGRID) [PMID 29568061]; TAF6L (IntAct/BioGRID) [PMID 29568061]; TAF9 (IntAct/BioGRID) [PMID 29568061]; TBL1XR1 (BioGRID) [PMID 36089195]; TBP (IntAct/BioGRID) [PMID 29568061]; TCF20 (BioGRID) [PMID 36089195]; TCOF1 (BioGRID) [PMID 26527279]; TDP2 (IntAct/BioGRID) [PMID 29568061]; TEAD1 (BioGRID) [PMID 36089195]; TECR (BioGRID) [PMID 36089195]; TFAP2A (BioGRID) [PMID 36089195].
H3C1 interacts with THAP7 (BioGRID) [PMID 15561719]; THBS1 (IntAct/BioGRID) [PMID 29568061]; THOC3 (BioGRID) [PMID 36089195]; THRAP3 (BioGRID) [PMID 26527279]; THYN1 (BioGRID) [PMID 36089195]; TIMELESS (BioGRID) [PMID 33961781, 36089195]; TLE3 (BioGRID) [PMID 28689657]; TLK1 (IntAct/BioGRID) [PMID 29568061]; TLK2 (BioGRID) [PMID 24981860]; TMA16 (BioGRID) [PMID 36089195]; TMA7 (IntAct/BioGRID) [PMID 29568061]; TMOD3 (BioGRID) [PMID 26527279]; TMPO (IntAct/BioGRID) [PMID 26527279, 29568061, 36089195]; TOMM70 (IntAct) [PMID 36217030]; TONSL (IntAct/BioGRID) [PMID 25281560, 26527279, 28514442, 29568061, 33961781]; TOP1 (IntAct/BioGRID) [PMID 20504901, 29568061, 34079125, 36089195]; TOP2A (BioGRID) [PMID 20504901, 34079125, 36089195]; TOP2B (BioGRID) [PMID 34079125, 36089195]; TOP3B (IntAct/BioGRID) [PMID 24981860]; TOPBP1 (BioGRID) [PMID 36089195]; TP53BP1 (IntAct/BioGRID) [PMID 16415788, 17190600]; TPM1 (IntAct/BioGRID) [PMID 29568061]; TPR (IntAct/BioGRID) [PMID 29568061]; TPX2 (IntAct/BioGRID) [PMID 29568061, 34079125, 36089195]; TRAF4 (BioGRID) [PMID 35895752].
H3C1 interacts with TRIM21 (BioGRID) [PMID 26527279]; TRIM24 (BioGRID) [PMID 21164480, 29021135, 29129908, 32677374, 34079125, 35332266 and 2 more]; TRIM28 (BioGRID) [PMID 20424263, 35969079]; TRIM29 (BioGRID) [PMID 26095369]; TRIM33 (BioGRID) [PMID 22196728, 36098557, 36430693]; TRIM36 (BioGRID) [PMID 34079125]; TRIM67 (BioGRID) [PMID 36215168]; TRIP12 (BioGRID) [PMID 34079125, 36089195]; TRIR (BioGRID) [PMID 36089195]; TRMT6 (BioGRID) [PMID 36089195]; TRMT61A (BioGRID) [PMID 36089195]; TRRAP (IntAct/BioGRID) [PMID 24463511, 29568061, 36089195]; TRUB1 (BioGRID) [PMID 36089195]; TSHZ3 (BioGRID) [PMID 36089195]; TSPYL5 (BioGRID) [PMID 35772497]; TSR1 (IntAct/BioGRID) [PMID 29568061, 36089195]; TSSK6 (BioGRID) [PMID 15870294]; TTR (IntAct) [PMID 32814053]; TUBA1B (BioGRID) [PMID 36089195]; U2SURP (BioGRID) [PMID 26527279]; UBB (IntAct) [PMID 21179020]; UBE2A (BioGRID) [PMID 24981860]; UBE2K (BioGRID) [PMID 32451438]; UBE2M (BioGRID) [PMID 28581483]; UBE2O (BioGRID) [PMID 36089195].
H3C1 interacts with UBN1 (IntAct/BioGRID) [PMID 24981860, 25281560, 29568061]; UBN2 (IntAct/BioGRID) [PMID 24981860, 25281560, 34079125]; UBR4 (IntAct/BioGRID) [PMID 29568061]; UBR7 (IntAct/BioGRID) [PMID 19410544, 25281560, 26527279, 28514442, 29568061, 30923315 and 4 more]; UBTF (BioGRID) [PMID 34079125, 36089195]; UHRF1 (IntAct/BioGRID/HPRD) [PMID 14993289, 17967883, 22064703, 22096602, 25281560, 29506131 and 12 more]; UHRF2 (BioGRID) [PMID 22064703, 28004105, 29506131, 34766381, 36089195]; UIMC1 (IntAct/BioGRID) [PMID 29568061, 36089195]; UNG (IntAct/BioGRID) [PMID 25281560, 36089195]; USP3 (IntAct/BioGRID) [PMID 25281560]; USP38 (BioGRID) [PMID 33240782]; USP39 (IntAct/BioGRID) [PMID 29568061, 36089195]; USP48 (IntAct/BioGRID) [PMID 25281560, 29568061, 33903120, 36089195]; USP7 (BioGRID) [PMID 32884836]; UTP3 (IntAct/BioGRID) [PMID 29568061]; UTP4 (BioGRID) [PMID 36089195]; VEZF1 (BioGRID) [PMID 36089195]; VIRMA (BioGRID) [PMID 29507755]; VPS72 (IntAct) [PMID 24463511]; VRK1 (IntAct/BioGRID) [PMID 25281560, 34079125, 36089195]; WAPL (IntAct/BioGRID) [PMID 29568061, 36089195]; WDR12 (BioGRID) [PMID 36089195]; WDR43 (BioGRID) [PMID 36089195]; WDR5 (IntAct/BioGRID) [PMID 15960974, 16600877, 16829959, 16829960, 16946699, 17041588 and 8 more]; WDR55 (IntAct/BioGRID) [PMID 29568061].
H3C1 interacts with WDR70 (BioGRID) [PMID 36089195]; WDR76 (IntAct/BioGRID) [PMID 25281560, 27248496, 31353912, 36089195]; WDR77 (BioGRID) [PMID 26527279]; WFS1 (IntAct) [PMID 32814053]; WIZ (IntAct/BioGRID) [PMID 29568061, 33961781, 34079125, 36089195]; WWC1 (BioGRID) [PMID 16684779]; XPC (IntAct/BioGRID) [PMID 25281560, 28514442, 33961781, 36089195]; XRCC1 (IntAct/BioGRID) [PMID 29568061, 33961781, 34079125]; XRCC5 (IntAct/DIP/BioGRID) [PMID 20080577, 20504901, 24463511, 26527279, 29568061, 34079125 and 1 more]; XRCC6 (IntAct/DIP/BioGRID) [PMID 20080577, 20504901, 21187428, 24463511, 25281560, 26527279 and 4 more]; YBX3 (BioGRID) [PMID 26527279]; YEATS4 (BioGRID) [PMID 29437725]; YPEL5 (BioGRID) [PMID 26527279]; YWHAB (BioGRID) [PMID 16246723, 25330109]; YWHAE (IntAct/BioGRID) [PMID 16246723, 19766566, 25330109]; YWHAG (BioGRID) [PMID 16246723, 25330109]; YWHAZ (IntAct/BioGRID) [PMID 16246723, 18418070, 19766566, 25330109]; YY1 (IntAct/BioGRID) [PMID 29568061, 36089195]; ZBTB10 (IntAct/BioGRID) [PMID 29568061, 36089195]; ZBTB24 (BioGRID) [PMID 32865561, 36089195]; ZBTB9 (BioGRID) [PMID 36089195]; ZC3H18 (BioGRID) [PMID 36089195]; ZC3H4 (IntAct/BioGRID) [PMID 29568061]; ZCCHC9 (BioGRID) [PMID 36089195]; ZDHHC17 (IntAct/BioGRID) [PMID 24705354].
H3C1 interacts with ZEB2 (BioGRID) [PMID 36089195]; ZFP1 (BioGRID) [PMID 36089195]; ZFP82 (BioGRID) [PMID 36089195]; ZFP91 (IntAct/BioGRID) [PMID 29568061, 36089195]; ZFR (IntAct/BioGRID) [PMID 29568061]; ZHX3 (BioGRID) [PMID 36089195]; ZKSCAN4 (IntAct/BioGRID) [PMID 29568061, 36089195]; ZKSCAN8 (IntAct/BioGRID) [PMID 29568061, 36089195]; ZMAT2 (IntAct/BioGRID) [PMID 25281560, 29568061, 34079125]; ZMYM2 (IntAct/BioGRID) [PMID 29568061, 36089195]; ZMYM3 (BioGRID) [PMID 36089195]; ZMYM4 (IntAct/BioGRID) [PMID 29568061, 36089195]; ZMYND11 (BioGRID) [PMID 26655721, 35705031]; ZMYND8 (BioGRID) [PMID 25593309, 26655721]; ZNF12 (BioGRID) [PMID 36089195]; ZNF131 (BioGRID) [PMID 36089195]; ZNF136 (BioGRID) [PMID 36089195]; ZNF146 (IntAct/BioGRID) [PMID 29568061, 36089195]; ZNF148 (BioGRID) [PMID 36089195]; ZNF174 (BioGRID) [PMID 36089195]; ZNF184 (BioGRID) [PMID 36089195]; ZNF226 (BioGRID) [PMID 36089195]; ZNF24 (BioGRID) [PMID 36089195]; ZNF257 (IntAct/BioGRID) [PMID 25281560]; ZNF280C (BioGRID) [PMID 34079125, 36089195].
H3C1 interacts with ZNF280D (BioGRID) [PMID 34079125, 36089195]; ZNF281 (IntAct/BioGRID) [PMID 29568061, 36089195]; ZNF292 (IntAct/BioGRID) [PMID 29568061, 36089195]; ZNF362 (BioGRID) [PMID 36089195]; ZNF384 (BioGRID) [PMID 36089195]; ZNF462 (BioGRID) [PMID 36089195]; ZNF512 (IntAct/BioGRID) [PMID 25281560, 29568061, 34079125, 36089195]; ZNF512B (IntAct/BioGRID) [PMID 25281560, 29568061, 34079125, 36089195]; ZNF521 (BioGRID) [PMID 31941781]; ZNF638 (IntAct/BioGRID) [PMID 29568061]; ZNF644 (IntAct/BioGRID) [PMID 29568061, 33961781, 34079125, 36089195]; ZNF680 (BioGRID) [PMID 36089195]; ZNF691 (IntAct/BioGRID) [PMID 29568061]; ZNF711 (IntAct/BioGRID) [PMID 25281560]; ZNF780A (IntAct/BioGRID) [PMID 29568061, 36089195]; ZNF8 (BioGRID) [PMID 36089195]; ZNF813 (BioGRID) [PMID 36089195]; ZNF830 (IntAct/BioGRID) [PMID 29568061]; ZNF845 (BioGRID) [PMID 36089195]; ZRANB1 (BioGRID) [PMID 35944360]; ZRANB2 (IntAct/BioGRID) [PMID 29568061]; ZSCAN18 (BioGRID) [PMID 36089195]; ZSCAN21 (IntAct/BioGRID) [PMID 29568061, 36089195]; ZSCAN26 (BioGRID) [PMID 36089195].
H3C1 is affected by double-stranded DNA (IntAct) [PMID 14681455, 21812398, 24311584].
H3C1 is in a complex with ACTB (CORUM) [PMID 17620012]; ASF1A (CORUM) [PMID 14718166, 15664198, 22407294]; ASF1B (CORUM) [PMID 14718166, 15664198]; BANF1 (CORUM) [PMID 17620012]; BANF2 (CORUM) [PMID 17620012]; C1QBP (CORUM) [PMID 17620012]; CDAN1 (CORUM) [PMID 22407294]; CHAF1A (CORUM) [PMID 14718166, 15664198]; CHAF1B (CORUM) [PMID 14718166, 15664198]; CHD4 (CORUM) [PMID 17620012]; CHEK2 (CORUM) [PMID 15664198]; CREBBP (CORUM) [PMID 15607978]; DNTT (CORUM) [PMID 12786946]; DNTTIP2 (CORUM) [PMID 12786946]; DPY30 (CORUM) [PMID 17620012]; EMD (CORUM) [PMID 17620012]; H1-1 (CORUM) [PMID 17620012]; H2AC20 (CORUM) [PMID 12786946]; H2AC4 (IntAct) [PMID 14681455, 21812398]; H2AC8 (IntAct) [PMID 14681455, 21812398]; H2AZ1 (IntAct) [PMID 14681455, 24311584]; H2AZ2 (IntAct) [PMID 14681455, 24311584]; H2BC11 (IntAct) [PMID 14681455, 21812398, 24311584]; H2BC21 (CORUM) [PMID 12786946]; H4C1 (IntAct/CORUM) [PMID 12786946, 14681455, 14718166, 15607978, 21812398, 22407294 and 2 more].
H3C1 is in a complex with H4C11 (IntAct/CORUM) [PMID 12786946, 14681455, 14718166, 15607978, 21812398, 22407294 and 2 more]; H4C12 (IntAct/CORUM) [PMID 12786946, 14681455, 14718166, 15607978, 21812398, 22407294 and 2 more]; H4C13 (IntAct/CORUM) [PMID 12786946, 14681455, 14718166, 15607978, 21812398, 22407294 and 2 more]; H4C14 (IntAct/CORUM) [PMID 12786946, 14681455, 14718166, 15607978, 21812398, 22407294 and 2 more]; H4C15 (IntAct/CORUM) [PMID 12786946, 14681455, 14718166, 15607978, 21812398, 22407294 and 2 more]; H4C16 (IntAct/CORUM) [PMID 12786946, 14681455, 14718166, 15607978, 21812398, 22407294 and 2 more]; H4C2 (IntAct/CORUM) [PMID 12786946, 14681455, 14718166, 15607978, 21812398, 22407294 and 2 more]; H4C3 (IntAct/CORUM) [PMID 12786946, 14681455, 14718166, 15607978, 21812398, 22407294 and 2 more]; H4C4 (IntAct/CORUM) [PMID 12786946, 14681455, 14718166, 15607978, 21812398, 22407294 and 2 more]; H4C5 (IntAct/CORUM) [PMID 12786946, 14681455, 14718166, 15607978, 21812398, 22407294 and 2 more]; H4C6 (IntAct/CORUM) [PMID 12786946, 14681455, 14718166, 15607978, 21812398, 22407294 and 2 more]; H4C8 (IntAct/CORUM) [PMID 12786946, 14681455, 14718166, 15607978, 21812398, 22407294 and 2 more]; H4C9 (IntAct/CORUM) [PMID 12786946, 14681455, 14718166, 15607978, 21812398, 22407294 and 2 more]; HAT1 (CORUM) [PMID 14718166]; HDAC1 (CORUM) [PMID 17620012]; HDAC3 (CORUM) [PMID 17620012]; HES1 (CORUM) [PMID 15607978]; HIRA (CORUM) [PMID 15664198]; HNRNPU (CORUM) [PMID 17620012]; IPO4 (CORUM) [PMID 14718166, 22407294]; KAT2B (CORUM) [PMID 15607978]; LMNA (CORUM) [PMID 17620012]; LMNB1 (CORUM) [PMID 17620012]; LMO7 (CORUM) [PMID 17620012]; MCM2 (CORUM) [PMID 17620012, 26186914].
H3C1 is in a complex with MCM4 (CORUM) [PMID 17620012]; MCM6 (CORUM) [PMID 17620012]; MED4 (CORUM) [PMID 17620012]; NASP (CORUM) [PMID 14718166, 15664198]; NMI (CORUM) [PMID 17620012]; NONO (CORUM) [PMID 15607978]; PARP1 (CORUM) [PMID 15607978]; POLR2A (CORUM) [PMID 15607978]; RB1 (CORUM) [PMID 17620012]; RBBP4 (CORUM) [PMID 14718166]; RBL1 (CORUM) [PMID 17620012]; RBL2 (CORUM) [PMID 17620012]; RCOR1 (CORUM) [PMID 17620012]; SAP130 (CORUM) [PMID 17620012]; SAP18 (CORUM) [PMID 17620012]; SMARCB1 (CORUM) [PMID 17620012]; SMARCC1 (CORUM) [PMID 17620012]; SMARCC2 (CORUM) [PMID 17620012]; SPTAN1 (CORUM) [PMID 17620012]; SRC (CORUM) [PMID 15607978]; SRSF1 (CORUM) [PMID 26186914]; ST13 (CORUM) [PMID 15664198]; TBL1XR1 (CORUM) [PMID 17620012]; TBL1Y (CORUM) [PMID 17620012]; TLE1 (CORUM) [PMID 9334241].
H3C1 is in a complex with TRIM28 (CORUM) [PMID 17620012].